GO term: ribonuclease T2 activity
Species: Candida dubliniensis CD36
Database: Gene Ontology annotations
Description: Catalysis of the reaction: a ribonucleotidyl-ribonucleotide-RNA + H2O = a 3'-end 3'-phospho-ribonucleotide-RNA + a 5'-end dephospho-ribonucleoside-RNA + H+. This reaction is a two-stage endonucleolytic cleavage to nucleoside 3'-phosphates and 3'-phosphooligonucleotides with 2',3'-cyclic phosphate intermediates.
Identifier: GO:0033897
Synonyms: acid ribonuclease activity; acid RNase activity; base-non-specific ribonuclease activity; Escherichia coli ribonuclease I' ribonuclease PP2 activity; non-base specific ribonuclease activity; nonbase-specific RNase activity
Parent terms: is a RNA endonuclease activity; is a phosphorus-oxygen lyase activity
Aspect: molecular function
Evidence codes: IEA electronic annotation

Genes annotated directly (3):
- CD36_53930 (uncharacterized protein): enables, IEA
- RBT7 (Rbt7p): enables, IEA
- RNY11 (ribonuclease): enables, IEA
